Organism: Drosophila melanogaster
Source: FlyBase phenotype annotations (phenotypic class, or the anatomical structure affected)

Genes whose perturbation gives this phenotype (1):
- disco (disconnected): disco<1> (larval stage) PMID:9087517

Phenotype: Pdf neuron close to calyx
Neuron of the adult brain that expresses Pdf and whose soma is located dorsoanterior to the calyx of the mushroom body. Its branches extend ventrally into the dorsal esophageal foramen. There are between 4-8 neurons in each hemisphere.
Identifier: FBbt:00003765
Synonyms: PDFCa; pigment-dispersing hormone-immunoreactive neuron close to calyx
Parent terms: is a adult Pdf neuron; part of adult brain
